Glossina morsitans morsitans: curated Gene Ontology annotations
Source: UniProt-GOA
Evidence codes: IDA direct assay; IMP mutant phenotype; ISS sequence or structural similarity

cytoplasm (cellular component, GO:0005737)
- Gapdh (Glyceraldehyde-3-phosphate dehydrogenase): located in, ISS
- RpS6 (Small ribosomal subunit protein eS6): located in, ISS

extracellular region (cellular component, GO:0005576)
- P83403 (Cecropin): located in, IDA PMID:11886771
- Q95P65 (5'-nucleotidase-related protein): located in, IDA PMID:20351782
- Q8WTD3 (Attacin-A): located in, IDA PMID:11592981; located in, IDA PMID:11886771
- Tsal2a (Salivary protein Tsal2A): located in, IDA PMID:23110062
- Tsal1 (Salivary protein Tsal1): located in, IDA PMID:23110062
- Q8WTD4 (Defensin-A): located in, IDA PMID:11886771; located in, IDA PMID:11592981

microtubule cytoskeleton (cellular component, GO:0015630)
- Gapdh: located in, ISS

mitochondrial matrix (cellular component, GO:0005759)
- Q0QHL3 (Probable citrate synthase, mitochondrial): located in, ISS

small-subunit processome (cellular component, GO:0032040)
- RpS6: part of, ISS

DNA nuclease activity (molecular function, GO:0004536)
- Tsal2a: enables, IDA PMID:23110062
- Tsal1: enables, IDA PMID:23110062

apyrase activity (molecular function, GO:0004050)
- Q95P65: enables, IDA PMID:20351782

citrate synthase activity (molecular function, GO:0036440)
- Q0QHL3: enables, ISS

double-stranded DNA binding (molecular function, GO:0003690)
- Tsal2a: enables, IDA PMID:23110062
- Tsal1: enables, IDA PMID:23110062

double-stranded RNA binding (molecular function, GO:0003725)
- Tsal2a: enables, IDA PMID:23110062
- Tsal1: enables, IDA PMID:23110062

integrin binding (molecular function, GO:0005178)
- Q95P65: enables, IDA PMID:20351782

magnesium ion binding (molecular function, GO:0000287)
- Q95P65: enables, IDA PMID:20351782

manganese ion binding (molecular function, GO:0030145)
- Q95P65: enables, IDA PMID:20351782

nucleotide binding (molecular function, GO:0000166)
- Q95P65: enables, IDA PMID:20351782

single-stranded DNA binding (molecular function, GO:0003697)
- Tsal2a: enables, IDA PMID:23110062
- Tsal1: enables, IDA PMID:23110062

antibacterial humoral response (biological process, GO:0019731)
- P83403: involved in, IDA PMID:11886771
- Q8WTD3: involved in, IDA PMID:11592981; involved in, IDA PMID:11886771
- Q8WTD4: involved in, IDA PMID:11886771; involved in, IDA PMID:11592981

carbohydrate metabolic process (biological process, GO:0005975)
- Q0QHL3: involved in, ISS

defense response to Gram-negative bacterium (biological process, GO:0050829)
- P83403: involved in, IDA PMID:11886771
- Q8WTD3: involved in, IDA PMID:11886771; involved in, IDA PMID:11592981
- Q8WTD4: involved in, IDA PMID:11592981; involved in, IDA PMID:11886771

defense response to Gram-positive bacterium (biological process, GO:0050830)
- P83403: involved in, IDA PMID:11886771
- Q8WTD4: involved in, IDA PMID:11886771; involved in, IDA PMID:11592981

digestive system process (biological process, GO:0022600)
- Tsal2a: involved in, IMP PMID:23110062

hematophagy (biological process, GO:0140106)
- Q95P65: involved in, IDA PMID:20351782

ribosomal small subunit biogenesis (biological process, GO:0042274)
- RpS6: involved in, ISS

venom-mediated suppression of platelet aggregation (biological process, GO:0044477)
- Q95P65: involved in, IDA PMID:20351782
